RNF125 (Homo sapiens): relations recorded in curated interaction databases

RNF125 interacts with ACTB (BioGRID) [PMID 35710093]; BHLHA9 (BioGRID) [PMID 32296183]; CD274 (BioGRID) [PMID 35965501, 36344734]; CHFR (IntAct/BioGRID) [PMID 22493164]; CTTN (BioGRID) [PMID 35710093]; DDX3X (BioGRID) [PMID 35710093]; EFHC1 (BioGRID) [PMID 32296183]; EGFR (BioGRID) [PMID 28065597]; FNDC11 (BioGRID) [PMID 32296183]; G3BP1 (BioGRID) [PMID 31827077]; IFIH1 (IntAct/DIP) [PMID 17460044]; IL1RL2 (BioGRID) [PMID 29176319]; JAK1 (BioGRID) [PMID 26027934, 35710093]; MAVS (IntAct/DIP) [PMID 17460044]; MYH9 (BioGRID) [PMID 35710093]; MYOZ3 (BioGRID) [PMID 32296183]; NLRP3 (BioGRID) [PMID 31999304]; PCGF1 (IntAct/BioGRID) [PMID 22493164]; PML (IntAct/BioGRID) [PMID 22493164]; PNMA6A (BioGRID) [PMID 32296183]; RIGI (IntAct/DIP/BioGRID) [PMID 17460044, 31827077]; SPAG8 (BioGRID) [PMID 32296183]; TP53 (BioGRID) [PMID 25591766]; TRIM14 (BioGRID) [PMID 28476934]; TRIM21 (BioGRID) [PMID 35710093].
RNF125 interacts with TRIM46 (IntAct/BioGRID) [PMID 22493164]; UBC (BioGRID) [PMID 17990982]; UBE2D1 (IntAct/BioGRID) [PMID 19549727, 21571784, 27411375, 32296183]; UBE2D2 (IntAct/BioGRID) [PMID 19549727]; UBE2D3 (IntAct/BioGRID) [PMID 17719635, 19549727]; UBE2D4 (IntAct/BioGRID) [PMID 19549727]; UBE2E2 (IntAct/DIP/BioGRID) [PMID 17460044, 19549727]; UBE2K (IntAct/BioGRID) [PMID 19549727, 32296183]; UBE2L3 (IntAct/BioGRID) [PMID 19549727, 32296183]; UBE2L6 (IntAct/BioGRID) [PMID 19549727, 32296183]; UBE2N (IntAct/BioGRID) [PMID 19549727]; UBE2U (IntAct/BioGRID) [PMID 19549727]; UBE2W (IntAct/BioGRID) [PMID 19549727]; USP2 (BioGRID) [PMID 23105109]; ZNF414 (BioGRID) [PMID 32296183].